microRNA set: epicardium morphogenesis (GO:1905223)
Species: Mus musculus
Database: miEAA, GO Annotations indirect mature

microRNAs (9):
mmu-miR-340-5p, mmu-miR-140-5p, mmu-miR-297a-5p, mmu-miR-15a-5p, mmu-miR-301b-3p, mmu-miR-425-5p, mmu-miR-541-5p, mmu-let-7b-5p, mmu-miR-122-5p
